Organism: Homo sapiens
Source: Enrichr library PFOCR Pathways 2023
Set type: genes read from a pathway figure of a published paper
Resource: https://pfocr.wikipathways.org/

Genes (15):
- AR (androgen receptor)
- BAD (BCL2 associated agonist of cell death)
- BTC (betacellulin)
- CRK (CRK proto-oncogene, adaptor protein)
- EGFR (epidermal growth factor receptor)
- ERBB2 (erb-b2 receptor tyrosine kinase 2)
- ERBB3 (erb-b2 receptor tyrosine kinase 3)
- ERBB4 (erb-b2 receptor tyrosine kinase 4)
- FRK (fyn related Src family tyrosine kinase)
- HBEGF (heparin binding EGF like growth factor)
- JUN (Jun proto-oncogene, AP-1 transcription factor subunit)
- MTOR (mechanistic target of rapamycin kinase)
- NRG3 (neuregulin 3)
- NRG4 (neuregulin 4)
- SHE (Src homology 2 domain containing E)

Set: PMC4818883 F2
Study: PMC4818883
